Organism: Mus musculus
Source: TFLink, small- and large-scale evidence (part 3 of 4)

Targets, continued:
Hint2, Vma22, Nae1, Nol12, Prss16, Sdf2l1, Zbtb45, Tmem119, Nudcd2, Coro6, Prkce, Scg2, Rimklb, Asic2, Ehmt2, Snrpd3, Bloc1s5, Ctdsp1, Stac, Pgpep1, Gpcpd1, Clcn6, Psmg2, Tmem268, Gxylt2,
Abr, Phospho1, Mast1, Abcc1, Mast2, Lrrc59, Ccdc47, Plcb4, Pnpla2, Mettl2, Neu1, Itgav, Tox3, Rpl31, Tuba1b, Tax1bp1, Lats1, Fam163a, Xndc1, Nfat5, Rras2, Enpp6, Mlf1, Immt, Fam114a2,
Fbxo10, Smim29, Ocel1, Knstrn, Ccdc92b, Rnpc3, Tbccd1, Adam2, Sumo2, Rnf138, Ears2, Ppm1h, Nuak1, Zglp1, Padi2, Ltbp4, Il15ra, Zfp426, Zfp473, Hk1, Erbb3, Rasd1, Grm2, Zdhhc21, Luc7l3,
Mfsd1, Zfp37, Tmem229a, Dr1, Fam229b, Tal1, Pex1, Kpna7, Tnpo3, Dlg1, Card11, Plp2, Tgfbi, Ash1l, Eif3i, Col2a1, Pkn1, Tmem11, Ppp1r14a, Gng5, Nova2, Clstn2, Nol7, Arhgef1, Ark2n,
Ccdc13, Vps72, Actc1, Rasd2, Rnft1, Trex2, Csdc2, Rrm2b, Shisa2, Atm, Copg2, Pstpip1, Rpl9, Ppp2r1b, Cit, Mtch1, Zfp94, H2bc22, Trf, Pals1, Lbx2, Abl1, Large2, Adam12, Brinp2,
Aebp2, Slc35g1, Shroom1, Pard3, Fbrs, Aldh4a1, Wdfy2, Thap4, Gpd1, Arfgef3, Tor1aip2, Csnk1g2, Osbpl11, Lrrk1, Mindy2, Zfp458, Rab10, Psmd1, T, D2hgdh, Lin54, Celf5, Omp, Mapre1, Ctsl,
Zfyve16, Klhl21, Gng7, Fbxl6, Stard7, Zdhhc12, Polr3gl, Ssr4, Kctd3, Commd9, Ndufa12, Rp2, Kin, Ttc41, Il22ra1, Adck2, Fyb2, Frmd4b, Lztr1, Coq8b, H2bc7, Mbd2, Vps37d, Ngb, Marveld3,
Taco1, Skp1, Gng12, Dvl3, Unc5c, Cul2, Ak4, Rbms1, Odr4, Elmo2, Ppih, Arhgef6, Synrg, N4bp1, Park7, Gjc1, Adar, Fan1, Rpl37, Mbnl3, Itpr1, Nradd, Nagk, Bace1, Smn1,
Gm5089, Kcnj14, Trpt1, H2bc4, Ankrd61, Hhip, Adam33, Tldc2, Pakap, Oprm1, Slc16a10, Kcna3, Pdss2, Rfc2, Pcdhac1, Krt81, Lhx2, Tbpl1, Dab1, Adprh, Zfp644, Mrps6, F2, Pkd2, Spry1,
Atp1a1, Bmp2k, Ift122, Rps10, Mctp2, Btbd10, Ptk2, Gpr158, Cnbp, Sh3rf1, Slc25a39, Mef2d, Ndufb5, Gal, Vpreb3, Cldn1, Kif17, Fgd3, Cnot6l, Ldah, Rbm5, Rpp25l, Steap4, Psme1, Zbtb24,
Auh, Ptpdc1, Crip2, Pja1, Pikfyve, Gm5113, Ddx24, Retreg2, Mien1, Etfrf1, Wdr6, Myo1c, Ttc23l, Wdr24, Agtr1b, H2ac7, Tmem270, Luzp2, Cys1, Rnf121, Cx3cl1, Pcbp2, Cd4, Arl6, Cd8a,
Calca, Hoxc13, Csrnp2, Atrx, Adamts5, Dpysl3, Kdm4b, Palld, Hnrnpu, Ripk3, Crtc3, Vamp4, Fos, Ndufb3, Slc45a4, Fahd2a, Bbx, Nudt2, Cnst, Rbm33, Agrp, Slc6a8, Fam171b, Cd109, Rictor,
Arf3, Bean1, Ptch1, Smyd2, Slc60a1, Tnnt3, Wdr46, Gm3739, Cpne2, Rps13, Chd6, Per2, Ccnl2, Nek1, Stox2, Klhdc10, Ndufs3, Zfx, Gfra2, Numbl, Tax1bp3, Ccdc93, Wdr86, Tgfb2, Micos10,
Tecpr2, Jmjd1c, Bche, Pold1, Ggt7, Cavin1, Usp5, Cyp21a1, Lima1, Bri3bp, Faah, Ak9, Ackr5, Ank3, Tmem215, Stk33, 1700025B11Rik, Mcoln2, Paip2, Tns1, Xpnpep1, Slitrk3, Sfrp4, Cdc45, Abhd14b,
Rab6a, Lrrc14, Aldh2, Rfk, Cgrrf1, Pax7, Ankrd42, Zfp521, Chst8, Arfgap1, Blzf1, Ccar1, Hycc2, Cdadc1, Ap2m1, Sult4a1, Pnpo, Lhx5, Pgp, Mpzl1, Igf2bp2, Tmem175, Gtf3c3, 2810021J22Rik, Cep41,
Cmtr1, Ica1l, Commd1b, Tdp1, Nlk, Col4a4, Lrrtm1, Hmcn2, Bclaf1, Zcchc2, Ovol1, Gabrb1, Rhobtb3, Entrep2, Yipf2, Tas1r2, Tmem200b, Crtc1, Lpl, Cast, Qpctl, Bcr, Dennd2c, Numa1, Amn,
Hddc3, Ube2a, Sfmbt1, Rhot1, Ptgr3, Wipf2, Tradd, Stt3b, Zfyve27, Nlgn1, Lypd6, Cyth2, Slc25a14, Focad, Eef1b2, Agps, H1f7, Myh7b, Rprd1b, Snai2, Mtf1, Coro1a, Nab1, Mms19, Or6k6,
Nipsnap3b, Mrpl10, Nucb2, Pcgf3, Pycr2, Sypl1, Rell2, C2cd4c, Nploc4, Cenpx, Pkd1l2, Dtd2, Metrnl, Sdhaf2, Ift57, Mylk2, Kif12, Arpc1a, Polr2d, Mfn2, Rab35, Lrrc61, Polr2e, Znrf2, Cacna1c,
Bnip2, Mob2, Tec, Nol4l, Atp5f1e, Cetn4, Usp8, Trap1, 4930535I16Rik, Aig1, Pnpla7, Uchl5, Prkag1, Otud5, Rilp, Mob3a, Igf2bp3, Prmt2, Srsf4, Lhb, Zmynd10, Gsn, Mcrip1, E2f6, Wwc1,
Fmnl3, Psmc5, Anxa5, Sphkap, Rnf2, Chdh, Imp4, Mtmr3, Gm20517, Net1, Pdzrn3, Fbxw7, Mlxip, Gas2, Rassf1, Camta1, Kpna3, Atg12, Zfp691, Lrp6, Hnrnpa0, Rassf2, Smarcd1, Rab11fip3, Gm5148,
Amigo1, Rnf169, Tsg101, Sirt3, Rere, Btg1, Psmc2, Mars1, Arsa, Tssk3, Derpc, Slc12a2, Dolk, Eef1akmt3, Stard9, Alkbh4, Dmtn, Rbm34, Lcorl, Ccdc137, Kcnn2, G6pc3, Rbm18, Cryab, Itgad,
Mef2c, Sugp1, Ctnnal1, Ehd1, Wdr83os, Neurl2, Nfx1, Ttc7, Hectd3, Lzic, Ddx54, Evi5l, Ebna1bp2, Anks6, Gpr135, Atxn1l, Dusp1, Cad, Atp6v0a1, Phf20l1, Atp5me, Psd4, Sdc1, Upf3a, Ppp3ca,
Slc37a3, Mix23, Ier5l, Ero1a, Shc2, Mex3b, Cd151, Hrh1, Mnd1, Klhl2, Ccdc187, Fmc1, Hgsnat, Gm11077, Stard10, Polr1a, Lrat, Vsig8, Wdr12, Adam18, Taf8, Secisbp2l, Hspbap1, Prss48, Stard3nl,
Bmpr1b, Fam124a, Gramd1a, Septin11, Kxd1, Far1, Ndufb4, Glt1d1, Kmt2a, Cnksr1, Ndor1, Nxt2, 1700028K03Rik, Flt1, Slc25a35, Fbxo30, Ptpn4, Dkk4, Kdm4d, Rbm45, Fkbp5, Seh1l, Gpr176, Dbx1, Chl1,
Ube2fb, Asb10, Scrib, Kndc1, Pxylp1, Fbxo9, Katnal2, Trappc13, Arrdc3, Stc2, Tspan2, Gdpd5, Bloc1s3, Cabp2, Virma, Ryr1, Ankrd28, Pde8b, Nectin3, Bnip1, Dnah10, Rgl2, Grb2, Tmem132b, Bhmt2,
Ncstn, Ywhah, Erc2, Nrep, Dcp1b, Dyrk3, Psat1, Clock, Col8a2, Dhx30, Jade1, Tcp11, Map1s, Slx4, Exosc9, Cfap36, Runx3, B3gat1, Clic4, Ppl, Eef1g, Dip2c, Celf4, Kpna2, Arhgef28,
Gcdh, Nppc, Cracr2a, Cubn, Pde11a, Septin9, Hs3st3a1, Tyw3, Map7d1, Nop2, Creb3l3, Etf1, Cers5, Six5, Basp1, Rassf3, Babam2, Tnrc6b, Phpt1, Fosb, Fcho2, Zfp68, Polr2m, Manf, Rnf39,
Usp2, Tlcd1, Phlpp2, Vav1, Rhbdd3, Fbn1, Gm26920, St3gal5, Eci1, Etv5, Lrwd1, Pwwp2b, Efcab3, Padi4, Rragd, Psmc4, Fam228a, Rbm10, Sfxn2, Abcc6, Txnrd2, Phf24, Calcr, Gm11037, Cct8,
Scn2a, Bmp7, Fezf2, Xkr4, Rfesd, Bcas1, Fhad1, Tepsin, Isca2, Ptpru, Pafah1b1, Nipal2, Tnfrsf25, Kcna2, Klf5, Prdm16, Kif14, Flt3l, Xpot, AK157302, Ndrg1, Clcn2, Nifk, Comp, Zbed4,
Prrc2c, Gria2, Pabpc4l, Zfp995, Acyp1, Gadd45b, Tex35, Rab11fip4, Eif4b, Ocstamp, Sema4d, Jrk, Mamstr, Igf2, Cog3, Cuedc2, Osbpl6, Fcer1g, Il6ra, Rabl2, Samd13, Cers1, Vapa, Nrn1l, Cbx5,
Ndel1, Smndc1, Brd9, Trappc11, Zfp146, AY074887, Grin2d, Mrpl28, Rnf157, Pcdha4b, Ofd1, A730018C14Rik, Gper1, Rasl11a, 1810010H24Rik, Atrip, Nek11, Tmem135, Ifitm7, Ckap5, Sec62, Abhd10, Ppp2r1a, Iffo2, Synm,
Gm20441, Clec4a3, Top2a, Ip6k1, Noc3l, Foxb2, Abtb1, Stk39, Bicdl2, Gm6133, Sorcs3, Krtap11-1, Gpank1, Glud1, BC034090, S1pr5, Krtap10-27, Dnai7, Eftud2, Tenm2, Bbof1, Top1, Tshz2, Katnip, Nup50,
Pcsk2, Hmces, Snx24, Pdcd11, Glg1, Usp50, D930020B18Rik, Echdc3, Hnf4a, Ss18, Rab3c, Cdc123, Cacna1b, Sf3b6, Slc1a7, Gm10401, Apln, Kat2a, Bag3, Otud7b, Fbxo5, Acvrl1, Saxo2, Tmem198b, Fgf3,
Lsm1, Yju2b, Npl, Hmx2, Srsf11, Tbcc, Mdfic, Apbb1, Dpp9, Crtap, Dync2li1, Coro2a, Sohlh2, Pls1, Mrpl21, Sin3a, Ttll1, Nppa, Gspt1, Bnc2, Abcc10, Zfp41, Fv1, Zfp706, Bsg,
Hmcn1, Acsl3, Rdh13, Rplp2, Fnip1, Ppip5k2, Psmd3, Mapk8ip2, Brf2, Lrrk2, Guf1, Pcmt1, Lrp1, Nudt9, Rad52, Lhx3, Ttpal, Neu2, Fosl2, Itga2, Slc40a1, Necab1, Nabp1, Mtres1, Stk24,
Pabir2, Susd3, Add3, Kcnj5, Pi4k2b, Mtmr11, Fam3a, Zfp382, Cep152, Tnfrsf13c, Itfg1, Mrto4, Syngr4, Gabarapl1, Dennd5a, Nudt6, Hhex, Phldb1, Acox2, Echdc2, Rfc5, Meox2, Zdhhc7, Plekhm3, Pelp1,
Ric1, Acat2, Slc6a15, Clcn3, Slc2a1, Sptbn1, Erich6, Btc, Pds5b, Garre1, Srgn, Arid3c, Zfp512b, Foxc2, Extl3, Vangl2, Sqle, Uap1, Cdh7, Fyb1, Ptpa, Spock1, Oxr1, Ftsj3, Slc2a3,
Zdhhc4, Grk4, Ubl3, Cryzl1, Rps6kb1, Nckap1, Sult2a4, Nol3, Gm10720, Eya1, Tatdn1, Dhx9, Trh, Nexn, Cidea, Zfhx4, Slit2, Irs2, Rpl4, Fam237b, Anp32a, Shisa3, Zswim8, Mcu, Unc119b,
Eif4e, Oat, Tmem116, Gm10722, Hnrnpa2b1, Zranb2, Ccs, Mgat5, Dnajc4, H2bc3, Mkrn1, Dnaaf1, Rps6ka3, Slc39a11, Hspa14, Gck, Cdc25a, Adamts14, Yae1d1, Grk5, Rars2, Rfc3, Akirin2, Scn9a, Ankrd50,
Nbr1, Nqo2, Herc6, Ube3b, Srsf12, Helq, Susd5, Fdps, Cinp, Spock3, Srsf9, Thoc2l, Capn3, Atat1, Cdca7l, Slc22a23, Glrx3, Aldh16a1, Gatb, Fam72a, Vps13a, Lep, Art4, Marchf8, Nlrp6,
Srp72, Palm3, Arhgef10l, Trib2, Scn8a, Gm11733, Mitf, Traf6, Kctd2, Pla2g5, Teddm2, Mogs, Lif, Scube1, Larp1, Rbbp5, Oxsr1, Ccdc59, Abca8b, Nyap1, Ktn1, Wscd1, Dgat1, Sirt1, Ift56,
Krabd3, Elovl7, Cyb561d2, Tmem170b, Cd82, F11r, Wdfy3, A830005F24Rik, Armc7, Idh3b, Dazl, Otop2, Ankrd34b, Brk1, Cdhr2, Pecr, Rhebl1, 6820408C15Rik, Srrm2, Plppr4, Ubxn6, Adprhl1, Cnksr2, Scarb2, Osbpl1a,
Zfyve9, Niban2, Man1b1, Dnajc21, Pim2, Hirip3, Mrpl57, Des, Rabl3, Mga, Pik3ca, Gins1, Bbs10, AU015836, Mest, Tmem161b, Trp53i11, Lgals3, Ppp4r3b, Apobec2, Cstf2t, Rit1, Usp35, Sucla2, Coch,
Map1b, Stk11, Cdh2, Nutm1, Rasa2, Ctcf, Tfr2, Cldn7, Rhoq, Rsad1, Gk5, Il12rb2, Drg1, 4930519P11Rik, Rab18, Htra1, Zfp383, Atp6v1h, Zfp207, Plod1, Limk2, Mau2, Cdkn1a, Klf2, H2-Ob,
Slc12a5, F8a, Cirbp, Cux1, Cep170, Tspyl2, Slc18a3, Gm5447, Cops2, Wrap53, Dock3, Zbtb44, Qng1, Chmp2a, Lmo2, Zbtb14, Atoh8, Kctd18, Slc35d2, Vcan, Dapk2, Sclt1, Gnb3, Cks2, Ep400,
Cct5, Nup93, Pcnx2, Prr19, Smim33, Ocrl, Dvl2, Tet1, Tsc22d4, Zfc3h1, Zfp36, Dpm2, Sumo1, Hnf1a, Hexim1, 4930544L04Rik, Fam178b, Fam78a, Crip1, Rpl27a, Ece2, Srebf2, Lamb3, Celf1, Ccnh,
Mecr, Spata20, Ksr1, Lefty1, Fbxl12, Inpp5k, Pkia, Lrrfip2, Smad1, Arhgef16, Phyhip, Wwp1, Idua, Arid4b, Fbxo32, Zpr1, Parp12, Ndufv3, Klc2, Rab24, Sec24d, Ly6k, Ap5m1, Ppil6, Krtap28-13,
Mtmr1, Smad7, Metap1d, Cntd1, Elf2, Wfdc12, Xkr8, Spag1, Cfap52, Carnmt1, Ttc16, 4930444P10Rik, Tmem129, Slc49a4, Zfp664, Lypd6b, Pou5f2, Zfp462, Hecw2, Shroom2, Septin3, Syngap1, Vezf1, Mboat2, Rbmxl1,
Dnttip1, Aaas, Pidd1, Atp5mc2, Amer2, Fcgrt, Tmem79, Fbxo47, Cog8, Enah, Leprot, Impdh2, Nopchap1, Ubxn8, Cenpv, Tor1aip1, Flot2, Igdcc4, Hoxa4, Ric8a, Cep295, Plscr1, Socs5, Enpep, Trim39,
Atp8b5, Tjp1, Clcnka, Piwil4, Vegfb, Tasp1, Sec61a2, Col27a1, Cct4, Nus1, Foxi3, Naa15, Pagr1b, Mrfap1, Mapk15, Prkcq, Lca5l, Cul3, Tmem128, Fdx1, Timm17b, Mymx, Tbc1d15, Acbd3, Dyrk1a,
Ninj1, Mospd2, Rfx5, Ctns, Map2k5, Casr, Mea1, Nt5c2, Gm5475, Irf8, Vwa7, Etaa1, Bzw2, Pag1, Jarid2, Rnf214, Ppfia4, Ropn1l, Marcksl1, Ppp1r3g, Dcaf8, Anapc13, Pcdhac2, Ccdc97, Dffb,
Iqch, Tas1r1, Rps27l, Trim23, Tmem68, Dpp6, Rarres1, Gm16181, Eid2, Gprin3, Nup210l, Slf2, Napa, Prkcd, Diaph1, Defb1, Coq2, Cyld, Pcsk4, Ttll13, Dll3, Mapkapk3, Alg10, Spag16, Ift172,
Myl4, Blm, Ydjc, St8sia2, Lrpprc, Dnajc3, Taf6, Traf5, Btbd19, Fignl1, Mtdh, Htr7, Stk32a, Map3k6, Fam186a, Elp6, Tbx4, Hoxb7, Frat1, Mrps24, Chtop, Dgat2, Gm4707, Iws1, Trim15,
Aqr, Chd3, Mrc2, Fubp3, Lig4, Rps6ka5, Pkd2l2, Dynlrb1, Ccnt2, Zfpm2, Mpp4, Pabpc4, Zfp707, Zfp943, Pex19, Tmem204, Fen1, Mycbp2, Kcnq1, Lrrc75b, Kdm3a, Magi2, Dclk1, Tspan14, Plekhb2,
Rdx, Tk1, Rev1, Uba6, Ppp1r12c, Gamt, Herpud2, Cep85l, Mfap1a, Nacc2, Inpp4a, Asxl2, Agpat5, Golga1, Nup42, Ccdc71l, Mphosph8, Gm11110, Wwc2, Rnf26, Mtbp, Fam169b, Otub1, Rom1, Zcchc3,
Nrarp, H2aj, Ndst3, Vdac2, Ncoa4, Osmr, Rcan1, Trim7, Pi4ka, Kcnk15, Mrps5, Srcin1, Gpt2, Mapk6, Mmgt2, Dpy19l3, Pi16, Mme, Rab44, Cep57, Rpap3, Caml, Rbpms, Zcchc18, Pknox1,
Vta1, Tmem196, Trim59, Hmmr, Tmem132c, 4930558K02Rik, Tcerg1, Glra1, Ralgps1, Adgre5, Drap1, Ninj2, Lyplal1, Nos1, Ptbp2, Sowahd, Msi1, Stpg1, Stx17, Pik3r3, Spdef, Dock10, Smarcc2, Mrpl45, Rps5,
Atp5pd, Slc38a12, Fam135b, Parvb, Pdia5, Garnl3, Ctr9, Plin4, Syt10, Nat1, Bora, Avpi1, Gnptg, Lrsam1, Hoxc9, Baz2b, Scly, Rpl7a, Rbis, Pik3r2, Strc, Bmyc, Col11a2, Lipo3, Picalm,
Timm17a, Prdm9, Zfp787, Mcmbp, Raly, Cdh23, Ephb2, Coq4, Igdcc3, D930048N14Rik, Sec11c, Anapc1, 4933406P04Rik, Osbpl3, Arf2, Mgat1, Gm10718, C1d, Muc1, Ppp2r5a, Stxbp4, Stradb, Calm2, Ralgps2, Itgam,
Shank1, Ino80, Cfap69, Cetn3, C1rl, Pdcd5, Pus3, Rabgap1, Ciao1, Rcc1, Fbxl16, Tmem218, Kcnd3, H2bc27, Slc25a36, Slc66a1, Eif4g3, Slc50a1, Apoe, Garin4, Ubxn7, Zfp90, Cyp24a1, Dnd1, Tmem238,
Ralgapb, Tsku, Ccdc158, Grik4, Pnrc2, Kcng3, Olfm1, Gm2a, Scaf11, Pik3c2a, Phf7, Slc7a4, Pou2f2, Tpi1, Scn4a, Arfgef1, Uevld, Tap1, Hibch, Dact2, Zfp369, Cntnap4, Rassf5, B3gnt2, Cops7a,
Haus8, Ccdc200, Jmjd6, Ado, Tspyl3, Tmem201, Usp14, Ptpn20, Prkd2, Zfp593, Rap1gds1, P2rx1, Reps1, Pde12, Ddn, Bcl6b, Palm, Trps1, Snx18, Map3k5, Akt2, Gm4131, Tmem165, Mynn, Slc15a4,
Cops5, Phxr2, Kifc1, Eloa, Aff4, Nhlrc4, Gtpbp10, Ppip5k1, Ap5z1, Pla2g6, Ccdc120, Chtf8, Pkdrej, Mcat, Mok, Pla2g10, Elavl1, Nrg4, Rab27a, Exd1, Zfr, Nf2, Hap1, Abhd14a, Zmynd8,
Acer3, Prelid3b, Exosc10, Pmm1, Mapk4, Pdap1, Abcb8, Galnt16, Prdx5, Zic3, Trdmt1, Themis2, Tctn3, Pdzd2, Ube2s, Sugp2, Fkbp10, Naa30, Il17b, Ubald1, Cbx4, Cpne1, Actn4, Myc, Hacd1,
Bglap, Oscp1, Dlx5, Tbx2, Golim4, Actl6a, Psmg1, Tmem64, Hipk3, Pjvk, Arl6ip1, Runx1t1, Tm2d2, Spint2, Myt1, Foxp1, St6gal1, 1700128F08Rik, Mef2b, Zdhhc13, Gnl2, Creld1, Cdh3, Txn2, Pvalb,
Sec16a, Pam16, Mapk3, Slc25a53, Meiob, H2-Q6, Afdn, Il20ra, Slc25a43, Carm1, Fblim1, Pcdh7, Cbln3, Kcne3, Iqcb1, Bcar3, Nmbr, Tcp11l1, Nop9, Rnf170, Pja2, Trabd2b, Ccdc177, Tmem97, Emx1,
Gabrd, Morn1, Fnbp4, Lap3, Ctdspl, Cpsf6, Ednra, Strada, Vps35, Hsd17b13, Ufsp2, Ddx18, Ptdss2, Scap, Pear1, Cyth1, Ffar2, Cttnbp2, Fam89a, Txnrd1, Med4, Gpr139, Dlk1, Ramp1, Exosc8,
Ptgds, Cdk4, Erg28, Zdhhc17, Xkr7, Ift25, Rps15, Necap1, Klhl26, Rnf146, Eri3, Vkorc1l1, Dagla, Dph7, Actb, Wnk2, Slc35e2, Nav3, Hdlbp, Sox14, Cdca5, Agl, Mkx, Scgn, Barhl2,
Pafah1b3, Tex9, Abcf2, Chrdl2, Poldip2, Cacna2d1, Gtf2h1, Cacybp, Nudt7, Fancf, Btbd1, Sh3pxd2b, Rwdd3, Minar1, Tceal6, Cfap77, Mrps23, Dapk3, Vars2, Atg3, Klf7, Ccno, Ddx10, Supt6, Pcdhga12,
Cep57l1, Rfx2, Cul9, Tcf7l2, Ncor2, Slc25a30, Rpl36, Ercc1, Alg8, Hsp90aa1, Slc11a2, Ankrd34a, Rai1, Zer1, Brd7, Phtf2, Man2b2, Tsc1, Reep3, Paqr6, Serpinc1, Acsl1, Jhy, Fcf1, Pcna,
Smg8, Cysrt1, Itih5, Zfp652, Slc12a3, Ric3, Chmp3, Maml3, Kbtbd4, Zfyve1, Copb1, Hnrnpa3, Lyn, Ilkap, Marchf1, Tm7sf3, Dnali1, Snf8, Dmc1, Rfx3, B3gnt8, Macf1, Rgl3, Garem2, Dsc3,
Ttll11, Ankrd6, Tesk1, Cryba2, Rims1, Spx, Crlf1, Bin3, Mllt10, Phyh, Zbtb32, Slc35d1, Sox7, Kdm1a, Syde2, Smarca1, Rab37, Dele1, Trp53, Hnrnpd, Spock2, Wiz, Gbf1, Utp23, Hoxc4,
Arsi, Caskin1, Lamp1, Fsd1, Lsm14b, Pigl, Lyar, Mcam, Ginm1, Slc35f1, Rbm24, Snx33, Igf1r, Mtmr9, Btbd18, Nt5el, Npas2, Epha8, Kcnk16, Tmem14a, Fbxl7, Mrpl32, Armc1, Foxd2, Trib3,
Srd5a1, Tmem230, Slc39a6, Stk11ip, Col23a1, Abce1, Atpaf1, Usp19, Fbxo44, Nr2c2, Strn3, Trim66, Sar1b, Commd2, Ap3b2, Kifap3, Gata6, Radil, Irak1, Snrnp40, Zc3h7a, Nanp, Men1, Poll, Btbd9,
Rab3gap1, Lrfn5, Cdc37l1, Herc4, Mpc1, Wdr43, Chi3l1, Pigv, Zfp871, Tmem179b, Zfp281, Eif4a1, Rrp7a, Clstn3, Cdc50a, Pak1ip1, Tas2r137, Trim17, Gm20695, Hmgcr, Wfs1, Hypk, Clvs1, Asap1, Nobox,
Gapdh, Zfp319, Nfe2l1, Atp2a3, Mindy4, Alkbh5, Tusc1, Dcakd, Mapk1ip1, Cep128, Eml6, Uqcrh, Calm3, Atpsckmt, Anapc4, Cxxc1, Pip4k2b, Myl6b, Traf1, Arid2, Dtx3, Tnk2, Mettl21a, Amer3, Prc1,
Eef1akmt4, Gsdme, Prkaa2, Rnf135, Ss18l1, Stard4, Tshr, Efl1, Rad51d, Lpar2, Bcdin3d, Dlgap1, Tmem184b, Pax4, Snrpn, Mark2, Klk8, Neurl1a, Mrtfb, Zfp467, Ncf2, Prima1, Pex10, Rad23a, Islr,
D630036H23Rik, C1galt1, Irak2, Slc18b1, Slc12a9, Zp2, Mob3b, Xpnpep3, Samd1, Mgll, Ccbe1, Klhl20, Sema6b, Dhrs11, Mnx1, Dmrt3, Tomm5, Fam91a1, Cd274, Rcbtb2, Klhdc8a, Birc6, Kpnb1, Dnhd1, Vmn2r69,
Rmdn1, Tnnt1, Mxd3, Ttc7b, Rnasek, Prmt5, Mre11a, Fyttd1, Cep290, Snapc2, Polr1g, Crhr1, Mgarp, Proser3, Sim2, Cramp1, Akap1, Ly75, Gstp1, Tnks, Pax6, Lypd1, Hr, Trpc4, Pex12,
Saal1, Kdm5c, Ankef1, Smpd4, Rgl1, Rabggtb, Cdca8, Smarcd2, Pck2, Ripor2, Selenof, Vsir, Arglu1, Col11a1, Fcmr, Rbms3, Pttg1, Tbc1d1, Ces2c, Dync1h1, Ifi47, Thnsl1, Tmem139, Wasf2, Nxph4,
Rnf13, Kif24, Grk6, Purb, Rbm46, Snx25, Prdx6, Postn, Adgra3, Mettl3, Mrps14, Rapgef2, Chrna3, St7l, Rcan3, Slc61a1, Ankrd12, Capn10, Gm21981, Mtmr2, Iars1, Tcea2, G2e3, Ttc1, Parva,
Klk1b22, Fhip1b, Abcg2, Bicd1, Gpr12, Fbxw9, Zc3hav1, Gm20458, Mia3, Ccn2, Ankrd54, Rheb, Akirin1, Gna11, Insig2, Cds2, C1qtnf6, Sycn, Lbh, Slc25a11, Inip, Tmem209, Zdhhc8, Chd9, Ggn,
Tmx2, Kdf1, Khdc4, Tsr3, Gm10190, Mthfsl, Bclaf3, Khdrbs2, Agfg1, Kcnk2, Plagl1, Baiap2l1, Hand2, Ulk4, Hes2, Mfng, Lgalsl, Tmem70, Cdnf, Chek1, Klk11, Mybbp1a, Acan, Cntnap2, Taf12,
Pex6, Csnk1g3, Ssrp1, Zfp365, Glipr2, Chid1, Coro1b, Lgr6, Rnf24, Snrpa1, Iqcg, Hdac5, Mbd5, Ing2, Plpp5, 8030474K03Rik, Baiap2l2, Sfpq, Fam110d, Adra1d, Kcns1, Zdhhc16, Lrrcc1, Hbp1, Cnih3,
Tgfb3, Myl6, Smu1, Acoxl, Mtmr10, Zfp101, Pkib, Pla2g3, Smg9, Hps1, Shbg, Zfp865, Nub1, Bmp4, Col6a6, Ina, Efemp2, Zfp780b, Htra3, Fut9, Usp40, Pbp2, Prcd, Zfp786, Stat5b,
Acaa1a, Mzt1, 2210016L21Rik, Ksr2, Dgka, Prrg3, Frat2, Ccdc183, Dpf3, Lrrc28, Tgm1, Tra2a, Rpgrip1l, Ucp1, Ica1, Alpk3, Inka1, Impact, Rpl11, Zbtb8b, Cpt2, Cd101, L3mbtl2, Ube2d1, Zzef1,
Ext1, Tbc1d22a, Armcx4, Slc30a5, 1700003F12Rik, Kcnip3, Ccdc17, Exosc7, H2-M5, Baiap2, Galnt7, Map3k14, Snx22, Dusp4, Ctnnbip1, Zfp930, Nphs2, Vti1b, Rragc, Snrnp48, Rgs9, Htr1f, Paip2b, Kmt2d, Napb,
Gng10, Mboat1, Dipk2a, H2ac11, Vamp2, Plcxd1, Rpl6, Smap1, Dnajc13, Cenps, Npr2, Mex3c, Rpusd3, Rundc3a, Nme1, Kif26a, Rasal2, Castor1, Sorl1, Eomes, P2rx2, Lrrc47, Setd1b, Lrp2bp, Zbtb7b,
Arhgef39, Atp6v1d, Zscan2, Spmip7, Map1lc3a, Dars1, Ddx19b, Slc4a4, Atosa, Zbtb39, Ttc9, Pdss1, Eef1akmt2, Dennd1b, Dxo, Mlkl, Esyt2, Prkar1b, Mrpl52, Mgp, Nudt3, Rnf144a, Stox1, Gaa, Pdcl,
Yif1b, Timcc, Nelfe, Hnrnpf, Dnajc11, Peg12, Clic1, Mn1, Armc5, Arhgap21, Fam8a1, Gm28051, Tex10, Lrrc20, Prkci, Cep89, Brcc3, Pex14, Ephb6, Cmklr1, R3hcc1l, Slc60a2a, Ano6, Inca1, Pcbp1,
Atp13a3, Mettl25b, Aqp7, Eed, Dpy19l1, Siglec5, Oaf, Rbm12b2, Tpd52, Polr3k, Slc2a13, Tnrc6c, Cpxm2, Ankrd45, Disc1, Espnl, Jam2, Lrp12, Entpd5, Pole, Nsg2, C1qtnf4, Tex19.1, Fam114a1, Sdk2,
Oxld1, Erfe, Hemk2, Nvl, R3hcc1, Hoxd10, Pitx2, Kdm3b, Slc27a6, Ybx3, Rbks, Hsf5, Usp6nl, Zfp407, Marchf7, Ntan1, Reps2, Ca7, Gucy1a1, Kcnh5, Miga2, Sox12, Tbc1d10c, Rb1, Eral1,
Atp9b, F2rl1, Ldhal6b, Pgm2l1, Srgap2, Dync2i1, Cacfd1, Msmo1, Tfap2c, Faxc, Septin4, Rasgef1a, Mims1, Fzr1, Dusp13, Med17, Trpm6, Pus10, Ddx39a, Dhrs3, Zim1, Rexo4, Fam217b, Rara, Ccdc38,
Sgsh, Cplane1, Sirpa, Fgfr1, Phactr1, Med12, Otof, Lingo3, Prkn, Styx, Ascl2, Larp7, Slc52a2, Dpysl2, Rcan2, Dynlt3, Junb, Dnajb8, Pigh, Mtnd6, Cstb, Cep68, Rgs10, Dusp8, Gfap,
Nrtn, Trmt1l, Ston2, Acp5, Myo6, Smim1, Gm37240, Dlk2, Il4i1, Cdk11b, Stx4a, Vdac3, Irf9, Mettl25, Cript, Ttc4, Mms22l, Becn1, Foxb1, Ctdp1, Pcx, Fxyd1, Cyba, Syp, Ppt1,
Tceal3, Loxl4, Nanos1, Ppme1, Gltp, Rgs6, Clvs2, Calr, Mdga2, Krt39, Megf8, Sord, Dld, Cdc42, Ubfd1, Micall2, Adra2b, Mapkbp1, Brd3, Muc6, Fam135a, Sec14l2, Sec22a, Drc10, Sh3rf3,
Hif3a, Sec24a, Rtn3, Sbspon, Dcaf12, Mief2, Haus2, Gm21992, Miga1, Vstm2b, Ube2d2a, Map3k10, Ubn2, Rusc1, Skic2, Ntsr2, Hormad2, Inava, Rps23rg1, Usp24, Nomo1, Zfyve21, Prpf4, Tsen34, Map3k1,
H2ac22, Tbx3, Tmem271rt, Pnkp, Tnfsfm13, Primpol, Cep19, Nrp2, Zgrf1, Zfp566, Mcrip2, H2ac21, Cdc6, Cdyl, Ctnnd2, Lrfn3, Trim62, Klf16, Nans, Bod1l, Mettl17, Siah2, Fads1, Chchd7, Ctdsp2,
Sgcd, Rprm, Pnpla1, Ippk, Rlbp1, Panx2, Pfn1, Zng1, Strip1, Ecel1, Dis3, Rbfox3, Cox7a2, Bicc1, Samd10, Cebpzos, Ndst1, Mdga1, Dkc1, Mfsd12, Rps14, Nrdc, Slc7a5, Sharpin, Otud4,
Mxra8, Dusp10, Dipk1b, L3mbtl3, Furin, Pomp, Gars1, Ephx4, Etfb, Nceh1, Txndc9, Irx4, Trex1, Hspa5, Nme4, Itga9, Tubgcp3, Dcdc2c, Tango2, Nit2, Mrps26, Nrbp1, Cav2, Sema6a, Magix,
Zfand4, Odf2l, Krt34, Pstk, Lims1, Rmnd1, Il6st, Frmd3, Gm21974, Th, Epb41l2, Dhx34, Gss, Efna1, Ibtk, Rai2, Olfml3, Ccdc40, Efemp1, Zc2hc1c, Igfn1, Sdad1, Ppil3, Polr3f, Hmgb2,
Tle6, Map3k2, Mettl27, Cyhr1, Zfp866, Thtpa, Uap1l1, Plekha6, Aldh1l2, Rundc1, Gpatch2l, Wbp2nl, Nalcn, Nkrf, Rps27, Tnfrsf9, Fgd1, Ramacl, Ghitm, Fyco1, Kif3b, Pou2f1, Ptk2b, Ints14, Pbx1,
Rbl1, Clpsl2, Nrip1, Mt4, Tmtc1, Dnajc27, Epha6, Fscn1, Snx15, Klhl28, Hinfp, Cdc73, Eif4a3l1, Xpo1, Tcta, Tet2, Npdc1, Gas2l1, Ghsr, Zbtb34, Prss32, Snai1, Tmc6, Zfp36l1, Tceanc,
Gabrq, Nme7, Ppp2r2c, Septin8, Tubgcp4, Plag1, Dmxl2, Slc16a5, Nr1d1, Rapgef1, Adcyap1r1, Atp2b1, Zfp597, Prr36, Myzap, Polr1e, Gatc, Tubb6, Lingo2, Fcho1, Gabbr2, Gsdmd, Pdp1, Mcee, Gabbr1,
Stimate, Herc3, Rnf19b, Mri1, Tmem248, Antxr1, Gm19684, Celf3, Pdgfrl, Nptx2, Mmp14, Gga3, Aktip, Akt1s1, Ncdn, Slco4a1, Atp5mc1, Naglu, Srrd, Alms1, Atg4c, Spns1, Fam53b, Peli1, Nox4,
Zfp354c, Lyset, Ctnnbl1, Tef, Itm2b, Slc6a2, Mrps15, Mfap3, Serpine2, Magt1, Fhl1, Zfp637, Evpl, Dennd6b, Sp1, Pnpla8, Aspdh, Tmem132d, Pom121l12, Lrriq3, Tmem59, Sos2, Ppfibp2, Foxf1, Lnpep,
Gfod2, Ccdc87, Cebpb, Fgf11, Ubr7, Dhcr24, Casz1, Lmod3, Mgme1, B3galt6, Bcan, Tfdp1, Cdh16, Tex2, Pcyox1l, Abhd17c, Kcnc1, Rab1b, Tstd2, Snx21, Kdsr, Txnip, Tcaf1, N4bp3, Oplah,
Lyrm9, Med31, Plau, Dlgap3, Prr23a1, Guca2b, Tsen15, Slc35b3, Wdr35, Abt1, Cnot7, Btf3, Ythdc1, Cpa5, Stx6, Kcnj4, Stxbp3, Clec4g, Lyst, Zmym1, Dync1li2, Csde1, Chfr, Rab40b, Tagln2,
Ankrd33, Spindoc, Ube2ql1, Arhgef19, Ndufaf2, Sik3, Npc1, Rgs12, Cyp2t4, Angel2, Cox15, Col13a1, Cacna2d2, Cops8, Maip1, Plekhf1, Zfpl1, Bst2, E2f2, Saxo6, Phf2, Gtf2f1, Ddx21, Tm9sf1, Iqgap1,
Tssc4, Canx, Rad51ap2, Trmt5, Pank1, Reln, Cutal, Trip10, Blmh, Cox7a1, Chn2, Sec14l1, Adamts9, Gm43720, Moap1, Letm2, Ddrgk1, Lrba, Bcat1, Rph3a, Sgf29, Arhgef11, Fdxr, Pkhd1l1, Scaf8,
Slc38a3, Ptpn5, Cln8, Shank2, Pwwp3a, Prune1, Sema4b, Pip4k2a, Znfx1, Pigu, BB014433, Proca1, Ndrg2, Hmox1, Igkv17-127, Ercc8, Snrnp27, Tubgcp2, Hltf, Acaa2, Carns1, Rftn1, Krtap4-6, Fcor, Rpp14,
Slc45a3, Prdm11, Rfc4, Mkrn2, Snrpe, Nxn, Ccdc12, Bnip3l, Csmd1, Shisa7, Znhit3, Sirt4, Msc, Gatd1, Pcdhgc4, Myo10, Higd1b, Akap8l, Lmod2, Steap2, Zar1l, Mrpl18, Fgf9, Slc25a25, Ggh,
Nrbp2, Nxpe3, Cyren, Cfap20dc, Izumo4, Ublcp1, Scgb2b27, Pcif1, Timm8a1, Spag5, Slc38a11, Marchf9, Nxph2, Fbxw5, Nubp2, Trmt1, Or8b51, Tmem106a, Epn1, Slc25a54, Rsbn1l, Nkapl, Eva1c, Fbxo6, Armc2,
Atxn1, Sel1l, Spaca7b, Relt, Hoxb4, Cdc42bpa, Iqcc, Mfn1, Ces1d, Lingo1, Ilf3, Hilpda, Papln, Rtn4, Clns1a, Apc2, Rpl19, F12, Sh3glb2, Gpld1, Ccdc160, Akr1a1, Zfp583, Neurl1b, Reep2

Transcription factor: Zeb1 (zinc finger E-box binding homeobox 1)
